Organism: Mus musculus
Source: miEAA, GO Annotations indirect mature

microRNAs (41):
- mmu-miR-144-3p
- mmu-miR-148a-3p
- mmu-miR-152-3p
- mmu-miR-17-5p
- mmu-miR-18a-5p
- mmu-miR-19a-3p
- mmu-miR-19b-3p
- mmu-miR-205-5p
- mmu-miR-20a-5p
- mmu-miR-214-3p
- mmu-miR-216a-5p
- mmu-miR-217-5p
- mmu-miR-21a-5p
- mmu-miR-223-3p
- mmu-miR-23a-5p
- mmu-miR-26a-5p
- mmu-miR-26b-5p
- mmu-miR-301a-3p
- mmu-miR-335-3p
- mmu-miR-344d-3p
- mmu-miR-344e-3p
- mmu-miR-3473a
- mmu-miR-365-3p
- mmu-miR-369-3p
- mmu-miR-374b-5p
- mmu-miR-377-3p
- mmu-miR-410-3p
- mmu-miR-466f-5p
- mmu-miR-466h-5p
- mmu-miR-466j
- mmu-miR-466m-5p
- mmu-miR-466q
- mmu-miR-486a-5p
- mmu-miR-494-3p
- mmu-miR-499-5p
- mmu-miR-568
- mmu-miR-669m-5p
- mmu-miR-677-5p
- mmu-miR-687
- mmu-miR-696
- mmu-miR-9-5p

microRNA set: negative regulation of wound healing, spreading of epidermal cells (GO:1903690)
